positive regulation of DNA-templated transcription, elongation (GO:0032786)
Mus musculus, miEAA, GO Annotations indirect mature

microRNAs (36):
- mmu-let-7b-5p
- mmu-miR-10a-5p
- mmu-miR-10b-5p
- mmu-miR-1195
- mmu-miR-1199-5p
- mmu-miR-1298-5p
- mmu-miR-136-5p
- mmu-miR-15a-5p
- mmu-miR-16-5p
- mmu-miR-1946a
- mmu-miR-1955-5p
- mmu-miR-19b-3p
- mmu-miR-223-3p
- mmu-miR-24-3p
- mmu-miR-26a-5p
- mmu-miR-297a-5p
- mmu-miR-298-5p
- mmu-miR-3065-5p
- mmu-miR-3082-5p
- mmu-miR-3089-5p
- mmu-miR-329-3p
- mmu-miR-339-5p
- mmu-miR-340-5p
- mmu-miR-362-3p
- mmu-miR-378a-3p
- mmu-miR-425-5p
- mmu-miR-466q
- mmu-miR-546
- mmu-miR-665-3p
- mmu-miR-669b-5p
- mmu-miR-706
- mmu-miR-709
- mmu-miR-7a-5p
- mmu-miR-7b-5p
- mmu-miR-804
- mmu-miR-876-5p
